Organism: Homo sapiens
Source: GTRD 20.06 (part 1 of 3)
Method: at least one ChIP-seq meta-cluster of the factor in the promoter, -1000 to +100 bp from the transcription start site

Bound genes (7712):
A2M A2M-AS1 AAAS AADACP1 AADAT AAMP AANAT AAR2 AARS1 AARS2 AASS AATF ABALON ABCA1 ABCA11P ABCA17P ABCA3 ABCA4 ABCA5 ABCB10 ABCB6 ABCB9 ABCC12 ABCC2 ABCC4
ABCC6 ABCD1 ABCD3 ABCD4 ABCE1 ABCF2 ABCF3 ABHD11 ABHD12 ABHD13 ABHD14A ABHD14A-ACY1 ABHD14B ABHD16A ABHD17B ABHD18 ABHD3 ABHD4 ABHD5 ABHD8 ABI1 ABT1 ABTB1 AC002128.2 AC002310.4
AC002470.1 AC004156.1 AC004233.1 AC004233.2 AC004803.1 AC004908.2 AC005280.1 AC005288.1 AC005332.4 AC005342.1 AC005537.1 AC005540.1 AC005696.1 AC005828.4 AC005920.1 AC005972.1 AC005972.3 AC006449.6 AC007780.1 AC007881.3 AC007993.2 AC008440.3 AC008443.4 AC008543.5 AC008572.1
AC008592.2 AC008608.2 AC008622.2 AC008686.1 AC008735.2 AC008750.5 AC008763.1 AC008897.2 AC008991.1 AC009093.2 AC009126.1 AC009133.2 AC009133.4 AC009269.5 AC009560.1 AC009720.1 AC009812.1 AC009961.1 AC010198.1 AC010319.3 AC010333.3 AC010336.1 AC010336.2 AC010504.1 AC010654.1
AC010735.2 AC010761.5 AC010761.6 AC010913.1 AC010976.1 AC010997.3 AC011005.4 AC011450.1 AC011498.1 AC011731.1 AC012313.9 AC012506.2 AC012511.1 AC012615.1 AC013394.1 AC013546.1 AC015795.1 AC015819.2 AC015912.1 AC015912.3 AC016027.1 AC016257.1 AC016405.2 AC016738.1 AC016773.1
AC016831.1 AC017002.1 AC017083.1 AC018761.2 AC019197.1 AC020656.1 AC020659.2 AC020922.4 AC020931.1 AC020978.4 AC021016.3 AC022146.2 AC022364.1 AC022509.4 AC023906.3 AC025048.1 AC025165.4 AC025262.1 AC025283.2 AC025766.1 AC026191.1 AC026202.2 AC026401.2 AC026691.1 AC026803.2
AC034102.3 AC051619.8 AC053503.5 AC064801.1 AC064807.3 AC067930.1 AC068205.2 AC068473.5 AC068580.1 AC068675.1 AC068724.1 AC068987.2 AC069120.1 AC073263.2 AC073283.2 AC073389.1 AC073842.2 AC074212.1 AC074327.1 AC078846.1 AC078850.2 AC079305.1 AC080013.5 AC083843.2 AC083880.1
AC083900.1 AC084018.1 AC084018.2 AC084125.1 AC084781.2 AC084871.1 AC087239.1 AC087521.3 AC087623.2 AC087752.3 AC090229.1 AC090527.3 AC091965.1 AC091979.2 AC092119.2 AC092143.2 AC092431.1 AC092675.2 AC092944.1 AC093152.1 AC096920.1 AC097381.3 AC100778.3 AC100791.1 AC103724.3
AC103952.1 AC104506.1 AC104662.2 AC104695.4 AC105020.6 AC105137.2 AC105429.1 AC106028.2 AC108134.2 AC108751.4 AC108868.2 AC110769.2 AC111149.2 AC111182.1 AC112220.2 AC113146.1 AC114401.1 AC114956.3 AC116025.2 AC117394.2 AC118754.2 AC119427.1 AC120024.1 AC123595.2 AC124067.4
AC124276.1 AC124861.1 AC125603.1 AC126763.1 AC126773.6 AC127002.2 AC128709.1 AC130343.2 AC131235.3 AC132872.1 AC133550.3 AC133919.2 AC134043.2 AC134312.6 AC134772.1 AC137590.2 AC137630.3 AC137834.2 AC138512.1 AC138932.2 AC139530.1 AC142472.1 AC145207.7 AC145285.2 AC145285.3
AC145285.6 AC231533.1 AC233280.1 AC233992.3 AC239799.1 AC242426.2 AC242426.3 AC243571.2 AC243585.2 AC245014.1 AC245014.3 ACAA1 ACACA ACACB ACAD8 ACAD9 ACADM ACAP2 ACAP3 ACBD3 ACBD4 ACBD5 ACIN1 ACKR2 ACLY
ACOT1 ACOT13 ACOT2 ACOT6 ACOT7 ACOX2 ACP2 ACP5 ACSF2 ACSF3 ACSL3 ACSL4 ACSL6 ACSL6-AS1 ACSM1 ACSM2A ACSM2B ACSM3 ACSS2 ACSS3 ACTB ACTG1 ACTL6B ACTMAP ACTN1
ACTN1-DT ACTR1B ACTR3 ACVR1 ACVR1C ACVR2A ACY1 ACYP2 ADAM10 ADAM17 ADAM22 ADAM28 ADAM29 ADAMTS6 ADAMTS7P4 ADAP1 ADAP2 ADAR ADAT1 ADAT2 ADAT3 ADCK5 ADCY6 ADCY6-DT ADCY7
ADGRA3 ADGRB3 ADGRE3 ADGRG3 ADGRG7 ADH6 ADHFE1 ADISSP ADK ADM ADORA1 ADPGK ADPRS ADRA1A ADRA1D ADRM1 ADSL ADSS1 AEN AF111167.1 AFF4 AFF4-DT AFG1L AFG3L2 AFMID
AFP AGA AGAP3 AGBL2 AGBL5 AGBL5-AS1 AGFG1 AGFG2 AGGF1 AGL AGMAT AGO1 AGO2 AGO4 AGPAT1 AGPAT3 AGPS AGPS-DT AGT AGTPBP1 AGTRAP AGXT AHCTF1 AHCY AHI1
AHI1-DT AHRR AHSA2P AHSG AIDA AIFM2 AIG1 AIMP1 AIMP2 AIP AIRIM AJ009632.2 AK2 AK6 AK9 AKAIN1 AKAP1 AKAP1-DT AKAP10 AKAP11 AKAP12 AKAP13 AKAP17A AKAP19 AKR1A1
AKR1C1 AKT1 AKT1S1 AL008635.1 AL008718.2 AL009181.1 AL023803.3 AL023806.1 AL031665.2 AL034428.1 AL035427.1 AL049597.2 AL049780.2 AL049874.3 AL050320.1 AL109614.1 AL109945.1 AL117332.1 AL117378.2 AL118558.3 AL121906.1 AL133215.1 AL133396.2 AL135902.2 AL136141.1
AL136376.1 AL137060.3 AL137802.2 AL137856.1 AL138762.1 AL138831.1 AL138831.2 AL139035.1 AL139099.4 AL139120.1 AL139230.1 AL139246.5 AL139412.1 AL157400.5 AL158152.2 AL160313.1 AL161756.1 AL161937.1 AL162258.2 AL163953.1 AL353622.2 AL353708.1 AL353708.3 AL353747.2 AL353771.1
AL354707.1 AL354892.1 AL354892.2 AL355303.1 AL356309.2 AL356310.1 AL356488.2 AL356652.1 AL357033.3 AL357314.1 AL358613.2 AL358933.1 AL359182.1 AL359710.1 AL359711.2 AL359878.1 AL360012.1 AL360270.3 AL365356.4 AL390294.1 AL392046.1 AL392172.1 AL442128.2 AL445645.1 AL449266.1
AL450267.1 AL450468.2 AL451085.1 AL513165.1 AL513320.1 AL590787.1 AL591222.1 AL591845.1 AL592295.4 AL596094.1 AL627171.1 AL627230.4 AL645608.8 AL691403.2 AL807740.1 AL928921.1 ALAS1 ALB ALCAM ALDH18A1 ALDH1A2 ALDH3A2 ALDH6A1 ALDOA ALDOC
ALG1 ALG10 ALG10B ALG11 ALG13 ALG3 ALG5 ALG6 ALG8 ALG9 ALKBH1 ALKBH2 ALKBH3 ALKBH3-AS1 ALKBH4 ALKBH5 ALOXE3 ALYREF AMBP AMDHD1 AMDHD2 AMER3 AMMECR1 AMN AMN1
AMN1-AS1 AMOTL2 AMZ2P1 ANAPC10 ANAPC11 ANAPC13 ANAPC15 ANAPC5 ANGEL1 ANGPTL8 ANKAR ANKHD1 ANKHD1-DT ANKHD1-EIF4EBP3 ANKLE2 ANKMY2 ANKRA2 ANKRD1 ANKRD10 ANKRD11 ANKRD11-AS2 ANKRD12 ANKRD13A ANKRD13C ANKRD13C-DT
ANKRD16 ANKRD17 ANKRD17-DT ANKRD2 ANKRD20A5P ANKRD24 ANKRD26 ANKRD34C-AS1 ANKRD36 ANKRD36B ANKRD36C ANKRD37 ANKRD40 ANKRD46 ANKRD50 ANKRD53 ANKRD54 ANKRD55-AS1 ANKRD9 ANKS3 ANKS6 ANLN ANO10 ANO6 ANO7
ANO8 ANP32A ANP32E ANTKMT ANXA2 ANXA4 ANXA5 ANXA9 AOPEP AP000347.2 AP000640.1 AP000769.2 AP000781.1 AP000936.1 AP001062.2 AP001107.3 AP001412.1 AP001432.1 AP001437.1 AP001453.1 AP002478.2 AP002761.2 AP002761.4 AP003068.1 AP003119.3
AP003306.1 AP003396.3 AP003501.1 AP004609.3 AP005137.2 AP1AR AP1B1 AP1G2 AP1M2 AP1S1 AP1S2 AP2B1 AP2M1 AP2S1 AP3B1 AP3B2 AP3D1 AP3M1 AP3M2 AP3S1 AP3S2 AP4B1 AP4M1 AP5B1 AP5Z1
APBB1 APBB2 APC APEX1 API5 APIP APLP2 APMAP APOA1 APOA2 APOA5 APOB APOC1 APOC2 APOC3 APOE APOF APOH APOL1 APOL2 APOL6 APOM APP APP-DT APPBP2
APPL2 AQP3 ARAP1 ARB2A ARF6 ARFGAP1 ARFGAP3 ARFGEF2 ARFGEF3 ARFIP1 ARFIP2 ARFRP1 ARG1 ARG2 ARHGAP11A ARHGAP11B-DT ARHGAP12 ARHGAP17 ARHGAP18 ARHGAP22 ARHGAP32 ARHGAP4 ARHGAP40 ARHGAP45 ARHGDIA
ARHGEF1 ARHGEF12 ARHGEF16 ARHGEF17 ARHGEF17-AS1 ARHGEF18 ARHGEF28 ARHGEF37 ARHGEF39 ARID1A ARID2 ARID4B ARIH2 ARIH2OS ARK2N ARL14EP ARL17A ARL2 ARL2-SNX15 ARL2BP ARL3 ARL4D ARL5B ARL6IP1 ARL6IP4
ARL8B ARLN ARMC2 ARMC5 ARMC6 ARMC7 ARMCX3 ARMCX6 ARMH2 ARMH3 ARNT ARPC2 ARPC5L ARPP19 ARRB1 ARRDC2 ARSA ARSB ARSG ARSK ARSL ART4 ARX ASAH1 ASAH2B
ASAP1 ASB1 ASB13 ASB8 ASCC2 ASF1A ASGR1 ASGR2 ASH1L ASL ASNS ASPH ASPHD1 ASPNAT ASPSCR1 ASTILCS ASTN2 ASXL1 ASXL2 ATAD1 ATAD2 ATAD2B ATAD3B ATAD5 ATE1
ATF1 ATF2 ATF4 ATF6 ATF6-DT ATF7IP ATF7IP2 ATG12 ATG13 ATG14 ATG16L1 ATG16L2 ATG3 ATG4B ATG4C ATG4D ATG5 ATIC ATL1 ATM ATMIN ATN1 ATOSA ATOSB ATOX1
ATP11A ATP11B ATP13A1 ATP13A3 ATP13A4 ATP1A1 ATP1A1-AS1 ATP1B1 ATP1B3 ATP2A2 ATP5F1A ATP5F1E ATP5IF1 ATP5MC1 ATP5MC2 ATP5MC3 ATP5MF ATP5MF-PTCD1 ATP5PF ATP5PO ATP6AP1 ATP6AP1-DT ATP6V0A1 ATP6V0B ATP6V0C
ATP6V0D1 ATP6V0D1-DT ATP6V0E1 ATP6V0E1P1 ATP6V0E2 ATP6V1A ATP6V1B2 ATP6V1C1 ATP6V1D ATP6V1E1 ATP6V1G1 ATP6V1G2 ATP6V1G2-DDX39B ATP6V1H ATP7A ATP7B ATP8B1-AS1 ATP9B ATPSCKMT ATR ATRN ATRX ATXN1 ATXN1L ATXN2
ATXN2L ATXN3 ATXN7L3 ATXN7L3B AURKAIP1 AURKB AUTS2 AVIL AVL9 AVPI1 AXIN2 AZGP1 AZIN1 B2M B3GALNT1 B3GALNT2 B3GALT6 B3GALT9 B3GAT3 B4GALNT1 B4GALT2 B4GALT3 B4GALT4 B4GALT5 BABAM2
BAG4 BAG6 BAHCC1 BAHD1 BAIAP2 BAIAP2-DT BAMBI BANF1 BANP BAP1 BARD1 BARHL1 BATF2 BATF3 BAX BAZ1A-AS1 BAZ2A BBC3 BBLN BBOX1 BBS1 BBS10 BBS9 BBX BCAM
BCAN-AS2 BCAP31 BCAR1 BCAR3 BCAS2 BCAS3 BCAS4 BCAT1 BCDIN3D BCDIN3D-AS1 BCKDHA BCKDK BCL2L1 BCL2L11 BCL2L12 BCL2L13 BCL6 BCL6B BCL7B BCL7C BCL9L BCLAF1 BCO2 BCOR BCORL1
BCRP2 BCRP3 BDH1 BDNF BDP1 BECN1 BEST1 BEX3 BFAR BHLHE40 BICDL1 BICRA BICRA-AS2 BICRAL BIN1 BIRC2 BIRC5 BIRC6 BIRC7 BKGD BLCAP BLM BLOC1S1 BLOC1S3 BLOC1S6
BLTP2 BMAL2 BMF BMP2K BMP2K-DT BMP4 BMPR1A BMS1P4 BMS1P4-AGAP5 BNIP1 BNIP2 BNIP3 BNIP3L BOD1 BOD1L1 BORA BORCS5 BORCS7 BPGM BPHL BPNT1 BPNT2 BPTF BRAF BRCA1
BRCA2 BRD2 BRD3 BRD8 BRF2 BRI3 BRIX1 BRME1 BROX BRWD1 BSG BSN-DT BSX BTBD10 BTBD16 BTBD19 BTBD7 BTF3L4 BTG1 BTG3 BTK BTNL12P BUB3 BUD13 BUD13-DT
BX284668.6 BX323046.1 BZW2 C10orf88 C10orf90 C11orf58 C11orf68 C12orf43 C12orf57 C12orf76 C14orf119 C14orf93 C15orf40 C15orf61 C16orf46 C17orf67 C17orf75 C18orf32 C18orf54 C19orf12 C19orf25 C19orf38 C19orf44 C19orf47 C19orf53
C1D C1GALT1 C1orf35 C1orf50 C1orf52 C1QBP C1QL1 C1QTNF1 C1QTNF1-AS1 C1QTNF6 C2 C22orf39 C2CD2 C2CD4A C2CD5 C2orf42 C2orf72 C2orf76 C2orf78 C2orf92 C3 C3orf38 C3orf52 C4BPA C4BPB
C4orf33 C4orf46 C5AR1 C5orf24 C6orf120 C6orf136 C6orf47 C6orf52 C8B C8orf33 C8orf82 C9orf163 C9orf43 C9orf72 C9orf78 C9orf85 CA10 CA5A CA5BP1 CA8 CAB39 CABIN1 CABLES1 CABLES2 CABP1-DT
CACNA1D CACNA2D4 CACNG2 CACUL1 CACYBP CAD CADM1 CADPS CADPS2 CAGE1 CALB1 CALD1 CALM1 CALML4 CALR CALR3 CAMK1 CAMK2B CAMK2D CAMK2N1 CAMKK2 CAMKMT CAMLG CAMTA1 CANX
CAP1P2 CAP2 CAPN10 CAPN10-DT CAPN7 CAPRIN1 CAPRIN2 CAPS2 CAPZA2 CAPZB CARD10 CARD19 CARD8 CARF CARMIL2 CARNMT1 CARS2 CASC11 CASC3 CASKIN2 CASP2 CASP4 CASP8 CASP8AP2 CASP9
CASTOR3P CASZ1 CAT CATSPER2P1 CATSPERB CATSPERD CATSPERG CBFA2T2 CBLN2 CBLN3 CBX2 CBX3 CBX3P2 CBX4 CBX5 CBX6 CC2D1A CC2D1B CCAR1 CCAR2 CCDC102B CCDC106 CCDC107 CCDC117 CCDC12
CCDC121 CCDC122 CCDC125 CCDC126 CCDC13-AS1 CCDC137 CCDC14 CCDC142 CCDC144NL CCDC146 CCDC15 CCDC150 CCDC157 CCDC159 CCDC177 CCDC192 CCDC22 CCDC25 CCDC3 CCDC32 CCDC38 CCDC47 CCDC51 CCDC57 CCDC66
CCDC7 CCDC82 CCDC83 CCDC85A CCDC85C CCDC86 CCDC88A CCDC88C CCDC88C-DT CCDC9 CCDC91 CCDC92 CCDC92B CCDC97 CCDC9B CCHCR1 CCL15 CCL20 CCN1 CCN2 CCNB1 CCNB1IP1 CCNC CCND1 CCND3
CCNDBP1 CCNE2 CCNF CCNG2 CCNJ CCNL1 CCNL2 CCNT1 CCNYL1 CCP110 CCPG1 CCR10 CCT2 CCT5 CCT6A CCT6P1 CCT7 CCT8 CCZ1 CCZ1B CD164 CD22 CD247 CD27-AS1 CD274
CD2AP CD2BP2 CD320 CD37 CD63 CD63-AS1 CD68 CD70 CD8A CD9 CD99 CDC123 CDC14B CDC16 CDC25C CDC27 CDC34 CDC37L1 CDC37L1-DT CDC40 CDC42SE1 CDC42SE2 CDC50A CDCA2 CDCA4
CDCA5 CDCA7 CDH13-AS2 CDH23 CDH24 CDIP1 CDK10 CDK11A CDK11B CDK13 CDK2AP2 CDK4 CDK5RAP1 CDK6 CDK7 CDK9 CDKL3 CDKN1A CDKN1B CDKN2AIP CDKN2B CDKN2C CDKN2D CDKN3 CDR2
CDR2L CDRT15P3 CDV3 CEACAM1 CEACAM16-AS1 CEBPB CEBPB-AS1 CEBPG CEBPZ CELF3 CELSR1 CELSR3 CEMP1 CENPA CENPF CENPM CENPP CENPQ CENPS CENPS-CORT CENPT CENPU CEP112 CEP131 CEP15
CEP162 CEP164 CEP170 CEP295 CEP350 CEP44 CEP57L1 CEP63 CEP68 CEP76 CEP95 CEPT1 CERK CERS2 CERS5 CERS6 CES1 CES2 CETN2 CETN3 CETN3-AS1 CFAP20 CFAP410 CFAP418 CFAP43
CFAP52 CFAP54 CFAP57 CFAP65 CFAP65-AS1 CFAP68 CFAP74 CFAP90 CFB CFDP1 CFL1 CFL2 CFLAR CFLAR-AS1 CGGBP1 CGRRF1 CHAC2 CHAF1A CHAMP1 CHCHD1 CHCHD10 CHCHD3 CHCHD7 CHCT1 CHD1L
CHD2 CHD4 CHD6 CHD9 CHDH CHEK1 CHEK2 CHFR CHID1 CHILL1 CHKA CHKB CHKB-DT CHM CHMP1B CHMP2A CHMP2B CHMP3 CHMP4A CHMP5 CHN2 CHP1 CHPF CHPF2 CHRAC1
CHRD CHRNA4 CHRNB1 CHRNE CHST13 CHST15 CHST8 CHSY1 CHTF8 CIAO2B CIAO3 CIAPIN1 CIB2 CIDEB CIDECP1 CILK1 CIMAP3 CIMIP6 CIPC CIRBP CISD1 CISD2 CIT CITED2 CKAP5
CKLF CKLF-CMTM1 CKMT2-AS1 CKS2 CLASP1 CLASRP CLCC1 CLCN3 CLCN4 CLCN5 CLCN6 CLCN7 CLDN1 CLDN14 CLDN14-AS1 CLDN16 CLDN7 CLEC16A CLEC18C CLEC4OP CLIC1 CLIC4 CLINT1 CLK2 CLK3
CLMN CLN3 CLN6 CLN8 CLN8-AS1 CLNS1A CLP1 CLPP CLPSL2 CLPX CLTA CLTC CLTCL1 CLUH CLUL1 CLYBL CMC2 CMPK2 CMTM3 CMTM4 CMTM8 CMTR2 CNBD2 CNDP2 CNEP1R1
CNGA1 CNIH1 CNIH2 CNIH3 CNKSR3 CNN3 CNNM2 CNNM4 CNOT10 CNOT12 CNOT8 CNOT9 CNP CNPPD1 CNPY2 CNPY4 CNTD1 CNTNAP1 CNTNAP2 CNTNAP5 CNTNAP5-DT COA1 COA3 COA4 COA5
COA6 COA6-AS1 COA7 COASY COG1 COG5 COG8 COIL COL16A1 COL6A4P1 COL9A2 COL9A3 COLEC11 COMMD1 COMMD10 COMMD2 COMMD3 COMMD3-BMI1 COMMD4 COMMD5 COMMD6 COMMD8 COMMD9 COMT COPA
COPB1 COPRS COPS3 COPS4 COPS5 COPS6 COPS7A COPS7B COPS8 COPS8-DT COPZ1 COQ10A COQ10B COQ7 COQ7-DT COQ8A COQ8B COQ9 CORO1B CORO1C CORO2A CORO6 CORO7 CORO7-PAM16 COTL1
COX10 COX10-DT COX11 COX16 COX17 COX20 COX4I1 COX5A COX7A2 COX7A2L COXFA4 CP CPB2 CPD CPEB2 CPEB2-DT CPEB4 CPED1 CPLX2 CPLX3 CPN2 CPOX CPQ CPS1 CPSF1
CPSF4 CPT2 CPVL CRACD CRBN CRCP CREB1 CREB3L4 CREBRF CREBZF CREM CRIM1 CRIM1-DT CRIPT CRK CRLF3 CRLS1 CROCCP2 CROCCP4 CRTAP CRTC1 CRTC3-AS1 CRY1 CRY2 CRYBG1
CRYBG3 CRYZL1 CRYZL2P CRYZL2P-SEC16B CS CSAD CSNK1A1 CSNK1D CSNK1G3 CSNK2A1 CSPP1 CSRNP2 CST5 CSTB CSTF2 CT62 CT75 CTBS CTC1 CTCF CTDP1 CTDSP1 CTDSP2 CTDSPL2 CTHRC1
CTIF CTNNAL1 CTNNB1 CTNND1 CTNS CTPS2 CTR9 CTSA CTSB CTSC CTSD CTSH CTSV CTTN CTU2 CTXN2 CUEDC1 CUEDC2 CUL3 CUL4A CUL4B CUL5 CUL7 CUL9 CUTA
CUX1 CWC25 CWC27 CXCL12 CXCL2 CXXC5 CXXC5-AS1 CYB561D2 CYB5A CYB5B CYB5R4 CYBC1 CYCS CYP17A1 CYP19A1 CYP24A1 CYP27A1 CYP2D6 CYP2E1 CYP2R1 CYP2U1-AS1 CYP3A43 CYP4F3 CYP4X1 CYP51A1
CYP8B1 CYREN CYSRT1 CYSTM1 CYTH1 CYTH3 DAAM1 DAB2IP DAD1 DAG1 DAGLA DAGLB DANCR DAPK2 DAPK3 DAZAP1 DAZAP2 DBF4 DBI DBIL5P DBNDD2 DBNL DBP DCAF11 DCAF12
DCAF13 DCAF16 DCAF17 DCAF4 DCAF6 DCDC2 DCHS2 DCK DCLRE1B DCLRE1C DCP1A DCP1B DCPH1 DCTD DCTN4 DCTPP1 DCUN1D3 DCUN1D4 DDA1 DDAH2 DDB1 DDB2 DDC DDHD2 DDIAS
DDIT3 DDIT4 DDN DDX1 DDX10 DDX11L10 DDX11L5 DDX18 DDX19A DDX19A-DT DDX19B DDX27 DDX31 DDX3X DDX42 DDX46 DDX5 DDX51 DDX52 DDX54 DDX55 DDX56 DDX6 DEAF1 DECR2
DEDD2 DEFB1 DEK DELE1 DEMA1 DENND10 DENND1A DENND3 DENND3-AS1 DENND4A DENND4B DENND5B-AS1 DENND6A DENND6A-DT DENND6B DENR DEPDC1 DEPDC7 DEPP1 DERL2 DESI2 DEXI DFFA DGAT1 DGAT2
DGCR8 DGKA DGKD DGKE DGKG DGKQ DGLUCY DHCR24 DHCR7 DHCR7-DT DHDDS DHPS DHRS13 DHRS2 DHRS4-AS1 DHRS4L2 DHX15 DHX16 DHX29 DHX30 DHX32 DHX33 DHX34 DHX35 DHX37
DHX40 DHX8 DIABLO DIAPH1 DIAPH1-AS1 DIAPH2 DICER1 DICER1-AS1 DIDO1 DIMT1 DIO1 DIP2B DIP2C-AS1 DIS3 DIS3L2 DISC1 DISP2 DIXDC1 DLC1 DLEU2 DLG1 DLG1-AS1 DLG2 DLG5 DLGAP4
DLGAP4-AS1 DLST DLX2 DLX2-DT DLX4 DLX6 DMAC2L DMAP1 DMGDH DMXL2 DNA2 DNAAF1 DNAAF19 DNAAF3 DNAAF4 DNAAF4-CCPG1 DNAAF5 DNAAF8 DNAH11 DNAH14 DNAH2 DNAJB1 DNAJB11 DNAJB12 DNAJB2
DNAJB4 DNAJB6 DNAJB9 DNAJC1 DNAJC11 DNAJC12 DNAJC13 DNAJC16 DNAJC19 DNAJC2 DNAJC27 DNAJC27-AS1 DNAJC3 DNAJC3-DT DNAJC8 DNAJC9-AS1 DNASE2 DNER DNLZ DNM2 DNMT3A DNPEP DNPH1 DNTTIP1 DNTTIP2
DOCK4 DOCK6 DOHH DOLK DOP1B DOT1L DPAGT1 DPCD DPF2 DPH1 DPM1 DPP4 DPP9 DPY19L1 DPY19L3 DPY19L3-DT DPY19L4 DPYSL2 DRAM2 DRAP1 DRC10 DRC3 DRC4 DRC9 DRD3
DRG2 DROSHA DSC2 DSEL-AS1 DSP DSP-AS1 DSTYK DTD1 DTD2 DTNB DTWD1 DTX3L DTX4 DUS1L DUS3L DUS4L DUSP1 DUSP11 DUSP16 DUSP28 DUSP3 DUSP5 DUSP6 DUSP7 DUSP9
DVL2 DYM DYNC1H1 DYNC2I1 DYNLL1 DYNLL2-DT DYNLRB2 DYNLT3 DYNLT4 DYRK1A DYRK3 DYRK4 DZIP1 E2F1 E2F2 E2F3 E2F6 EAF2 EAPP EARS2 EBAG9 EBF4 EBLN3P EBNA1BP2 EBPL
ECE1 ECE2 ECHDC1 ECHDC2 ECI1 ECSIT EDEM1 EDEM2 EDF1 EEA1 EEF1A1 EEF1A1P23 EEF1A1P45 EEF1AKMT2 EEF1AKMT3 EEF1B2 EEF1D EEF1G EEF2 EEF2K EEFSEC EEIG1 EEPD1 EFCAB11 EFCAB13
EFCAB14 EFCAB7 EFEMP2 EFHB EFHC1 EFHD1 EFL1 EFNA1 EFTUD2 EGFLAM EGFR-AS1 EGLN2 EGLN3 EGOT EHD1 EHHADH EHMT1 EHMT2 EI24 EIF1 EIF1AD EIF1AY EIF1B EIF2AK3 EIF2AK3-DT
EIF2AK4 EIF2B1 EIF2B3 EIF2B5 EIF2D EIF2S1 EIF2S3 EIF3A EIF3B EIF3D EIF3E EIF3F EIF3G EIF3J EIF3J-DT EIF3K EIF3M EIF4A1 EIF4A2 EIF4A3 EIF4B EIF4E2 EIF4EBP2 EIF4EBP3 EIF4G1
EIF4G2 EIF4H EIF5A EIF5A2 EIF5B EIF6 EIPR1 ELAC1 ELF1 ELF2 ELK4 ELL ELL3 ELMOD2 ELMOD3 ELOA ELOC ELOVL1 ELOVL2 ELOVL2-AS1 ELOVL3 ELOVL6 ELOVL7 ELP3 EMC1
EMC1-AS1 EMC2 EMC3 EMC6 EMC7 EMC8 EME1 EMID1 EMILIN2 EML2 EML4 EMX1 ENAH ENC1 ENDOG ENDOV ENGASE ENKD1 ENKUR ENO1 ENO2 ENOPH1 ENPP3 ENSG00000100101 ENSG00000105793
ENSG00000114374 ENSG00000115239 ENSG00000120341 ENSG00000120709 ENSG00000124224 ENSG00000124593 ENSG00000130703 ENSG00000140650 ENSG00000141979 ENSG00000144455 ENSG00000144785 ENSG00000152926 ENSG00000156273 ENSG00000158169 ENSG00000159216 ENSG00000163156 ENSG00000164053 ENSG00000165121 ENSG00000166848 ENSG00000167774 ENSG00000167807 ENSG00000168852 ENSG00000169093 ENSG00000172014 ENSG00000174840
ENSG00000176700 ENSG00000176933 ENSG00000178636 ENSG00000178882 ENSG00000180071 ENSG00000180385 ENSG00000181135 ENSG00000181222 ENSG00000182621 ENSG00000182912 ENSG00000184220 ENSG00000184414 ENSG00000186184 ENSG00000186301 ENSG00000188002 ENSG00000196205 ENSG00000196295 ENSG00000196605 ENSG00000196826 ENSG00000197099 ENSG00000197536 ENSG00000197670 ENSG00000197912 ENSG00000198106 ENSG00000198211
ENSG00000203804 ENSG00000204860 ENSG00000205534 ENSG00000205794 ENSG00000206417 ENSG00000206828 ENSG00000212978 ENSG00000213204 ENSG00000213888 ENSG00000213904 ENSG00000213946 ENSG00000214189 ENSG00000214265 ENSG00000214347 ENSG00000214439 ENSG00000214646 ENSG00000214759 ENSG00000214900 ENSG00000215067 ENSG00000215154 ENSG00000215464 ENSG00000215483 ENSG00000216775 ENSG00000217801 ENSG00000218617
ENSG00000220412 ENSG00000220804 ENSG00000221990 ENSG00000223398 ENSG00000223473 ENSG00000223508 ENSG00000223635 ENSG00000223725 ENSG00000223734 ENSG00000223768 ENSG00000223935 ENSG00000224032 ENSG00000224093 ENSG00000224358 ENSG00000224467 ENSG00000224579 ENSG00000224647 ENSG00000224916 ENSG00000225076 ENSG00000225138 ENSG00000225442 ENSG00000225506 ENSG00000225511 ENSG00000225513 ENSG00000225640
ENSG00000225650 ENSG00000225760 ENSG00000225806 ENSG00000225880 ENSG00000225969 ENSG00000226220 ENSG00000226242 ENSG00000226330 ENSG00000226419 ENSG00000226465 ENSG00000226580 ENSG00000227036 ENSG00000227038 ENSG00000227110 ENSG00000227398 ENSG00000227482 ENSG00000227540 ENSG00000227589 ENSG00000227702 ENSG00000227775 ENSG00000227946 ENSG00000228002 ENSG00000228015 ENSG00000228175 ENSG00000228201
ENSG00000228265 ENSG00000228274 ENSG00000228293 ENSG00000228327 ENSG00000228350 ENSG00000228432 ENSG00000228616 ENSG00000228624 ENSG00000228782 ENSG00000228791 ENSG00000228801 ENSG00000228816 ENSG00000228903 ENSG00000228917 ENSG00000228933 ENSG00000229143 ENSG00000229291 ENSG00000229365 ENSG00000229388 ENSG00000229498 ENSG00000229582 ENSG00000229766 ENSG00000229862 ENSG00000229931 ENSG00000229947
ENSG00000230021 ENSG00000230084 ENSG00000230185 ENSG00000230216 ENSG00000230310 ENSG00000230337 ENSG00000230438 ENSG00000230530 ENSG00000230641 ENSG00000230647 ENSG00000230695 ENSG00000230710 ENSG00000230952 ENSG00000231113 ENSG00000231154 ENSG00000231170 ENSG00000231188 ENSG00000231196 ENSG00000231294 ENSG00000231304 ENSG00000231770 ENSG00000231793 ENSG00000231840 ENSG00000232202 ENSG00000232334
ENSG00000232412 ENSG00000232874 ENSG00000233038 ENSG00000233058 ENSG00000233098 ENSG00000233203 ENSG00000233396 ENSG00000233492 ENSG00000233547 ENSG00000233780 ENSG00000233825 ENSG00000234142 ENSG00000234494 ENSG00000234509 ENSG00000234535 ENSG00000234688 ENSG00000234690 ENSG00000234775 ENSG00000235010 ENSG00000235084 ENSG00000235214 ENSG00000235354 ENSG00000235371 ENSG00000235494 ENSG00000235501
ENSG00000235763 ENSG00000235944 ENSG00000236168 ENSG00000236200 ENSG00000236255 ENSG00000236318 ENSG00000236352 ENSG00000236514 ENSG00000236519 ENSG00000236527 ENSG00000236617 ENSG00000236677 ENSG00000236751 ENSG00000237301 ENSG00000237436 ENSG00000237601 ENSG00000237637 ENSG00000237753 ENSG00000237854 ENSG00000237945 ENSG00000238123 ENSG00000238164 ENSG00000238287 ENSG00000238290 ENSG00000239899
ENSG00000239969 ENSG00000240063 ENSG00000240790 ENSG00000242073 ENSG00000242154 ENSG00000242198 ENSG00000242242 ENSG00000242797 ENSG00000243024 ENSG00000243044 ENSG00000243225 ENSG00000243243 ENSG00000244167 ENSG00000244255 ENSG00000244619 ENSG00000245059 ENSG00000245281 ENSG00000245322 ENSG00000245552 ENSG00000245904 ENSG00000245910 ENSG00000246250 ENSG00000246334 ENSG00000246560 ENSG00000246889
ENSG00000247199 ENSG00000247228 ENSG00000247317 ENSG00000247324 ENSG00000247844 ENSG00000248121 ENSG00000248126 ENSG00000248275 ENSG00000248503 ENSG00000248740 ENSG00000249540 ENSG00000249661 ENSG00000249673 ENSG00000249740 ENSG00000249773 ENSG00000249898 ENSG00000249967 ENSG00000250244 ENSG00000250362 ENSG00000250644 ENSG00000250771 ENSG00000250938 ENSG00000251003 ENSG00000251026 ENSG00000251131
ENSG00000251161 ENSG00000251396 ENSG00000251445 ENSG00000251685 ENSG00000252192 ENSG00000252211 ENSG00000253047 ENSG00000253227 ENSG00000253257 ENSG00000253320 ENSG00000253330 ENSG00000253428 ENSG00000253477 ENSG00000253582 ENSG00000253603 ENSG00000253666 ENSG00000253669 ENSG00000253695 ENSG00000254027 ENSG00000254233 ENSG00000254635 ENSG00000254678 ENSG00000254692 ENSG00000254732 ENSG00000254854
ENSG00000254860 ENSG00000254929 ENSG00000254979 ENSG00000255104 ENSG00000255136 ENSG00000255139 ENSG00000255144 ENSG00000255145 ENSG00000255198 ENSG00000255236 ENSG00000255254 ENSG00000255292 ENSG00000255507 ENSG00000255508 ENSG00000255513 ENSG00000255517 ENSG00000255568 ENSG00000255585 ENSG00000255835 ENSG00000255921 ENSG00000255966 ENSG00000255968 ENSG00000255992 ENSG00000256030 ENSG00000256159

Factor: TFE3 (transcription factor binding to IGHM enhancer 3)
